Organism: Homo sapiens
Source: Enrichr library Rare Diseases GeneRIF Gene Lists
Set type: genes associated with a disease
Resource: https://www.ncbi.nlm.nih.gov/gene/about-generif

Genes (40):
- PDE11A (phosphodiesterase 11A)
- THOC5 (THO complex subunit 5)
- AIP (AHR interacting HSP90 co-chaperone)
- CDKN1B (cyclin dependent kinase inhibitor 1B)
- IGFBP2 (insulin like growth factor binding protein 2)
- PDE8B (phosphodiesterase 8B)
- MRE11 (MRE11 double strand break repair nuclease)
- GNA11 (G protein subunit alpha 11)
- MTOR (mechanistic target of rapamycin kinase)
- PTEN (phosphatase and tensin homolog)
- CLDN2 (claudin 2)
- ALDH3A2 (aldehyde dehydrogenase 3 family member A2)
- PRKAR1A (protein kinase cAMP-dependent type I regulatory subunit alpha)
- PRKCA (protein kinase C alpha)
- GNAS (GNAS complex locus)
- CDKN2C (cyclin dependent kinase inhibitor 2C)
- GNAQ (G protein subunit alpha q)
- H2AX (H2A.X variant histone)
- PRSS1 (serine protease 1)
- NBN (nibrin)
- WRN (WRN RecQ like helicase)
- SDHA (succinate dehydrogenase complex flavoprotein subunit A)
- CLCN2 (chloride voltage-gated channel 2)
- SDHD (succinate dehydrogenase complex subunit D)
- CTNNB1 (catenin beta 1)
- PRKAR2B (protein kinase cAMP-dependent type II regulatory subunit beta)
- MEN1 (menin 1)
- CELF1 (CUGBP Elav-like family member 1)
- ACBD3 (acyl-CoA binding domain containing 3)
- SIRT1 (sirtuin 1)
- SDHC (succinate dehydrogenase complex subunit C)
- PRKCE (protein kinase C epsilon)
- PRKACA (protein kinase cAMP-activated catalytic subunit alpha)
- MYH8 (myosin heavy chain 8)
- PRSS2 (serine protease 2)
- IGF1R (insulin like growth factor 1 receptor)
- CDK1 (cyclin dependent kinase 1)
- ZCWPW1 (zinc finger CW-type and PWWP domain containing 1)
- RAD50 (RAD50 double strand break repair protein)
- SDHB (succinate dehydrogenase complex iron sulfur subunit B)

Set: Carney complex
